GO term: protein-arginine rhamnosyltransferase activity
Species: Pseudomonas aeruginosa PAO1
Database: Gene Ontology annotations
Description: Catalysis of the reaction: dTDP-beta-L-rhamnose + L-arginyl-[protein] = dTDP + H+ + N(omega)-(L-rhamnosyl)-L-arginyl-[protein].
Identifier: GO:0106361
Parent terms: is a glucosyltransferase activity
Aspect: molecular function
Evidence codes: IDA direct assay; IEA electronic annotation

Genes annotated directly (1):
- PA2852 (hypothetical protein): enables, IDA (has input efp; positively regulates translational elongation) PMID:26060278; IDA (has input efp; positively regulates translational elongation) PMID:31010899; IEA
